Relations of Homo sapiens TRIM21 in MSigDB transcription factor motif sets, through Pathway Commons

TRIM21 has its expression controlled by IRF1; IRF7; STAT1; STAT2.